Organism: Homo sapiens
Source: Enrichr library PFOCR Pathways 2023
Set type: genes read from a pathway figure of a published paper
Resource: https://pfocr.wikipathways.org/

Genes (9):
- JUN (Jun proto-oncogene, AP-1 transcription factor subunit)
- RAC1 (Rac family small GTPase 1)
- ZNRF3 (zinc and ring finger 3)
- LRP6 (LDL receptor related protein 6)
- NLK (nemo like kinase)
- LRP5 (LDL receptor related protein 5)
- RNF43 (ring finger protein 43)
- CDC42 (cell division cycle 42)
- APC (APC regulator of Wnt signaling pathway)

Set: PMC7528681 F1
Study: PMC7528681
